Transcription factor: HHEX (hematopoietically expressed homeobox)
Species: Homo sapiens
Database: ChEA3 tissue library, all tissues
Content: genes co-expressed with the factor in samples of this tissue

Co-expressed genes (300):
MYB, NFE2, FAM30B, P2RX1, LYL1, FAM30C, FAM117A, LMO2, GAPT, CERKL, C11orf21, SERPINB1, MACROH2A1, CD164, SLC39A3, CD34, TSPAN32, RP11-586K12.13, UBA7, TALDO1, RCSD1, FLI1, HOXA9, BTK, CAT,
C3orf80, CBFA2T3, RAB37, EGFL7, ZFP36L2, RP11-278C7.1, SYK, ARHGDIB, UNC13D, MAP4K2, RP11-413E6.11, CD37, DOK3, GNA15, RPL23AP49, TFEC, AIF1, CRHBP, MFNG, STING1, HSD17B11, LYSMD2, SELL, ARHGEF6, PRSS57,
INPP5D, SPINK2, CYTL1, RAC2, RP11-454P7.3, RPS6, GATA2, FLT3, TBXAS1, HSH2D, STX7, IQGAP2, AVP, PARVG, PRKG2, RNF130, ERG, LGALS9, ICAM3, RIN3, STXBP2, FERMT3, SNTB1, RPS3A, MPP1,
CPSF6, RPL5, ABHD14B, FES, ARHGAP4, GMFG, SLC17A9, AKAP17A, BST1, STAT5A, CARD8, PRAM1, AC012314.1, AC012314.2, AC012314.3, AC012314.4, AC012314.5, AC012314.6, IRAK3, NCF4, NMI, CREG1, S1PR4, NRROS, CTBP2P6,
PLCB2, MYCT1, PPM1F, HOXA10, SEPTIN6, RASGRP2, SPN, NPR3, CHST13, DOK1, LAPTM5, ACSM3, STAT5B, ARMH1, CD74, RPL9P8, LYN, IGHJ2P, MBOAT7, ICAM2, COL24A1, VAMP8, CARD19, RGL4, ARHGAP25,
SMIM24, GIT2, TAL1, KRT8P4, HLA-DMA, LPCAT2, CNPY3, CDC14A, PTPN6, TRBVB, TGFBRAP1, MAPKAPK3, WAS, MAPK14, NRIP1, IGHJ1, ETV6, JAK2, FAM78A, GSTK1, TPT1, GRK2, RASSF1, GPSM3, CPPED1,
ADAM28, VSIR, ARHGAP9, ORAI3, C19orf38, BTN2A1, MYD88, GFI1B, SPNS3, SLC37A1, ANGPT1, LAT2, RP11-69L16.5, HACD4, APBB1IP, PPP2R5A, RUNX1, PNRC1, TPP1, RSRP1, LIMD2, PIK3AP1, TARBP1, SASH3, MRPL16,
RGS14, WRNIP1, ACSS1, PDE7A, NCKAP1L, HLF, ATP2A3, GOLGA8N, MSRB3, PIGH, TRPC2, PIK3CG, TAPT1, PRSS21, TAGLN2, COMMD7, AP1G2, CD53, SH2D3C, PRKCB, EVI2B, CASP4, SMIM3, DOCK11, SHKBP1,
ORAI1, CFP, FMNL1, SIPA1, WIPF1, IKZF1, SYTL1, RP11-496H1.1, HCLS1, CDK6, GOLGA8J, LSP1, ACAP1, CCND3, GTF3A, ELF1, CALHM6, RHEX, CH507-236L23.2, CH507-338C24.2, SERPINB6, PIERCE2, RELT, ANKRD13D, DOCK8,
SLC40A1, ARRB2, ANP32B, DIPK1B, RHOG, STXBP3, PROM1, PYCARD, CD302, RGS19, CTD-2545M3.6, DUX4L34, PRMT2IP, HLA-DPB1, SIGIRR, DEF6, ATF7IP2, SETDB2, DENND1C, SPI1, ATG16L2, TMC8, PSMB10, ZNF792, DOCK2,
LUZP6, RPS4X, THEMIS2, INKA1, TUBGCP6, CYBA, GCSAML, RPS3AP5, LAIR1, PPP6R1, PTPN18, DPEP2, TAOK3, LILRA2, MPG, C1orf162, TMEM71, FRAT1, NOP53, RPL3, TRABD, ST8SIA6, DPP7, ADGRE1, SMAP2,
RFLNB, IKBKB, ALOX5, CD244, SCARF1, HOXB2, ARHGAP45, COPS8P2, YIF1B, CD33, ATP8B4, RNF220, RILPL2, IFI16, ZBED3, ADPGK, COMT, RPS3AP39, TGFB1, TACC3, ARL6IP4, LRRC75A, PECAM1, BANK1, PSME1
